Gene set: UCN
Species: Homo sapiens
Database: Harmonizome dataset Pathway Commons Protein-Protein Interactions
Description: urocortin. This gene is a member of the sauvagine/corticotropin-releasing factor/urotensin I family. It is structurally related to the corticotropin-releasing factor (CRF) gene and the encoded product is an endogenous ligand for CRF type 2 receptors. In the brain it may be responsible for the effects of stress on appetite. In spite of the gene family name similarity, the product of this gene has no sequence similarity to urotensin II. [provided by RefSeq, Jul 2008] (NCBI Entrez Gene Database, 7349)
Link: http://www.ncbi.nlm.nih.gov/gene/7349
Set type: interacting protein
Association: protein-protein associations from low-throughput or high-throughput protein-protein interaction data
Measurement: association by data aggregation

Genes (4):
LEP, CRHR2, CRHBP, CRHR1
